Organism: Saccharomyces cerevisiae S288C
Source: Gene Ontology annotations
Aspect: cellular component
Evidence codes: IBA biological aspect of ancestor; IEA electronic annotation; IPI physical interaction

Genes annotated directly (4):
- PSF1 (DNA replication protein PSF1): part of, IPI PMID:12730134; IPI with SLD5 PMID:12730134; IPI with PSF2 PMID:12730134; IPI with PSF3 PMID:12730134; 5 more
- PSF2 (DNA replication protein PSF2): part of, IPI PMID:12730134; IPI with PSF1 PMID:12730134; IPI with SLD5 PMID:12730134; IPI with PSF3 PMID:12730134; 4 more
- PSF3 (DNA replication protein PSF3): part of, IPI PMID:12730134; IPI with PSF1 PMID:12730134; IPI with SLD5 PMID:12730134; IPI with PSF2 PMID:12730134; 4 more
- SLD5 (DNA replication protein SLD5): part of, IPI PMID:12730134; IPI with PSF1 PMID:12730134; IPI with PSF2 PMID:12730134; IPI with PSF3 PMID:12730134; 4 more

GO term: GINS complex
A heterotetrameric protein complex that associates with replication origins, where it is required for the initiation of DNA replication, and with replication forks.
Identifier: GO:0000811
Synonyms: Go, Ichi, Ni and San complex
Parent terms: is a DNA replication preinitiation complex; part of nuclear chromosome
